HULC complex
Candidozyma auris, Gene Ontology annotations

A ubiquitin ligase complex that contains two RING finger proteins, which have ubiquitin ligase activity, in addition to a protein with ubiquitin-conjugating enzyme activity; catalyzes the ubiquitination of histone H2B at lysine 119 (or the equivalent residue). In Schizosaccharomyces the subunits are Rhp6, Shf1, Brl2/Rfp1 and Brl1/Rfp2.

Identifier: GO:0033503
Parent terms: is a ubiquitin ligase complex; is a ubiquitin conjugating enzyme complex; part of chromatin
Aspect: cellular component
Evidence codes: IEA electronic annotation

Genes annotated directly (2):
- B9J08_001302: part of, IEA
- B9J08_004647: part of, IEA
